Disease: alpha-N-acetylgalactosaminidase deficiency type 2
Species: Homo sapiens
Database: GenCC gene-disease validity submissions
Identifier: MONDO:0012222

Genes (1):
- NAGA (alpha-N-acetylgalactosaminidase): strong (autosomal recessive, Genomics England PanelApp); supportive (autosomal recessive, Orphanet); definitive (autosomal recessive, G2P) PMID:2243144 PMID:2564952
